MP_ENLARGED_THYMUS
Mus musculus, MSigDB 2026.2.Mm, Mammalian Phenotype Ontology

increased size of thymus

Exact source: MP:0000709

Members (309):
Hhat, Timm13, Krtap7-1, Tbata, Cobl, Tcf3, Mmp20, Fnip1, Sall3, Gadl1, Oas1c, Adrm1, Calb1, Cul9, Klk10, Naa38, Zc2hc1c, Krt72, Prss12, Ttc9, Prss55, Asb5, Otc, Hspg2, Kcnn4,
Lcn2, Ikzf1, Card14, Trp53, Tnfrsf8, Krt27, Spink13, Ets1, Agpat5, Gm10851, Trex1, Isx, Klf13, Thoc1, Shprh, Dhx8, Cer1, Cd38, Rffl, Mpl, Fam120c, Fat3, Prss21, Abca5, Cactin,
H4c16, Flcn, Clock, Krt33b, Ythdf3, Rnf34, Zfp14, Slc22a6, Fancm, Pabir2, Fas, Prss54, Hcls1, Rnf148, Zfp871, Pdgfra, Rnf168, Il10, Cimap1b, Mfng, Dtx4, Fgd1, Ism1, Tnfrsf25, Erap1,
Acss3, Syngr1, Slc15a1, Ascl5, Nfam1, Spryd4, Garin1b, Gdf6, Clip2, Rnf208, Hoxc13, Mesd, Mmp13, Gpr83, Brd10, Fbxo25, Tkfc, Pglyrp4, Gadd45a, Nfatc2, Amelx, Usp17lc, Gin1, Hycc1, Brca2,
Pla2g5, Fam227b, Canx, Thap4, Gak, Mc2r, Ccdc198, Fam219a, Foxn1, Fam167a, Polr1b, Lig4, Prss35, Proser2, Gfi1b, Lgr6, Sult1a1, Pcsk9, Klhl6, Bmp3, Pip, Tekt1, Tnfrsf10b, Lhx5, Fbxw25,
Spred1, Terb1, Ppargc1a, Nfe2l2, Gprc6a, Rnasel, Aim2, Ccr3, Fam124a, Nuggc, Fhip2b, Vdr, Rhag, Pten, Hormad2, Hsd17b3, Card11, Apobec1, Selenbp1, Rlim, Col5a2, Apbb1ip, Inpp5d, Kif16b, Adamts2,
Ddb1, Rras2, Tyro3, Noxa1, Ano2, Golph3, Il2rg, Otop1, Vegfd, Atp1a1, Btbd18, Fbxw16, Cops8, Ryr2, Brat1, Ube2n, Lrrc17, Cngb3, Fbxw18, Pstpip1, Pttg1, Prdm8, Aadacl4, Fam53a, Ankrd49,
1700069L16Rik, Lgals9, Mogs, Dcaf15, Lrp6, Krt33a, Clnk, Adh6a, Arg2, Krt1, Carmil2, Bbs12, Asah1, Atp5f1b, Col10a1, Cobll1, Asb1, Slc24a4, Shisal1, Odaph, Gsdma3, Cdkn1b, Tnfsf10, Zfat, Nxnl2,
Bhlhe40, Lrig3, Prss48, Ace2, Btbd7, Prss33, Fancc, Kbtbd3, Babam1, Ung, Psen2, Asb16, Marveld3, Cish, Pold1, Rnf223, Mapkapk3, Slc38a7, Adk, Casp14, Fam81a, Ptprz1, Naa25, Meis3, Irf4,
Scel, Gm5148, Rpap3, Cyld, Lmod3, Fam185a, Soat1, Zc2hc1b, Churc1, Krt34, Anxa1, Arl16, Fbxw20, Ccl28, Tsc1, Fam161b, Crx, Parp2, Arb2a, Stk4, Bok, Sac3d1, Krtap9-5, Fasl, Asphd1,
Plppr5, Skida1, Cdkn2a, Rnf5, Tcaf2, Trim13, Ubl4b, Niban3, Tent2, Irak4, Chst2, Prss57, Snhg14, Tppp3, Runx2, Vamp4, Gabra5, Psmb11, Ak7, Errfi1, Klhl1, Mtap, Cdk6, Gtf2ird1, Fmo3,
Cd28, Pgc, Camk4, Gm15551, Cdkn2c, Chuk, Ptgis, Sit1, Alad, Tyk2, Kiss1r, Marchf3, Hcfc2, Hephl1, Prss47, Golt1b, Lrp11, Dnai3, H2-Aa, Cabin1, Sox14, Trabd2b, Ror1, Tmprss2, Spata31f3,
Itgb6, Fgf20, Garin2, Clec5a, Garin1a, Ptpn22, Klk11, E2f1, Vnn3
